GO term: GABA receptor complex
Species: Macaca mulatta
Database: Gene Ontology annotations
Description: A protein complex which is capable of GABA receptor activity. Upon binding of gamma-aminobutyric acid (GABA) it transmits the signal from one side of the membrane to the other to initiate a change in cell activity. Major inhibitory receptor in vertebrate brain. Also found in other vertebrate tissues, invertebrates and possibly in plants. Effective benzodiazepine receptor.
Identifier: GO:1902710
Synonyms: gamma-aminobutyric acid receptor complex
Parent terms: is a signaling receptor complex
Child terms with annotated genes: GABA-A receptor complex (19); G protein-coupled GABA receptor complex (2)
Aspect: cellular component
Evidence codes: IEA electronic annotation

Genes annotated directly (1):
- GABBR2 (gamma-aminobutyric acid type B receptor subunit 2): part of, IEA

Further genes annotated to more specific terms (20):
GABBR1, GABRA1, GABRA2, GABRA3, GABRA4, GABRA5, GABRA6, GABRB1, GABRB2, GABRB3, GABRD, GABRE, GABRG1, GABRG2, GABRG3, GABRP, GABRQ, GABRR1, GABRR2, GABRR3
